Organism: Mus musculus
Source: Gene Ontology annotations
Aspect: cellular component
Evidence codes: IBA biological aspect of ancestor; IEA electronic annotation; ISO sequence orthology

Genes annotated directly (3):
- Magoh (mago homolog, exon junction complex core component): part of, IBA; IEA; ISO
- Magohb (mago homolog B, exon junction complex core component): part of, IBA; ISO
- Rbm8a (RNA binding motif protein 8a): part of, ISO

GO term: exon-exon junction subcomplex mago-y14
Component of the core exon-exon-junction complex (EJC). Fairly conserved in eukaryotes; in Drosophila, consists of the Mago and Y14 (tsunagi) gene products. Important for coupling nuclear and cytoplasmic events in gene expression. Inhibits the ATPase activity of eIF4AIII (Q9VHS8) to ensure a stable association of the EJC core with the mRNA.
Identifier: GO:1990501
Synonyms: exon junction subcomplex MAGOH-Y14; MGN-RBM8A complex
Parent terms: is a exon-exon junction complex; is a ATPase inhibitor complex
